GO term: nicotinamide metabolic process
Species: Drosophila melanogaster
Database: Gene Ontology annotations
Description: The chemical reactions and pathways involving nicotinamide, pyridine-3-carboxamide, the amide of nicotinic acid. It is a member of the B complex of vitamins and occurs widely in living organisms.
Identifier: GO:0006769
Synonyms: nicotinamide metabolism
Parent terms: is a alkaloid metabolic process; is a pyridine-containing compound metabolic process
Aspect: biological process
Evidence codes: IBA biological aspect of ancestor

Genes annotated directly (1):
- Naam (Nicotinamide amidase): involved in, IBA
